Factor: INTS3 (integrator complex subunit 3) (part 2 of 3)
Species: Homo sapiens
Database: GTRD 20.06
Method: at least one ChIP-seq meta-cluster of the factor in the promoter, -1000 to +100 bp from the transcription start site

Bound genes, continued:
ENSG00000260778, ENSG00000260874, ENSG00000260924, ENSG00000260992, ENSG00000261029, ENSG00000261071, ENSG00000261202, ENSG00000261242, ENSG00000261423, ENSG00000261427, ENSG00000261431, ENSG00000261442, ENSG00000261553, ENSG00000261574, ENSG00000261575, ENSG00000261595, ENSG00000261886, ENSG00000262099, ENSG00000262304, ENSG00000262481, ENSG00000262587, ENSG00000262633, ENSG00000262660, ENSG00000262879, ENSG00000263020,
ENSG00000263063, ENSG00000263293, ENSG00000263307, ENSG00000263809, ENSG00000263884, ENSG00000264187, ENSG00000264538, ENSG00000264545, ENSG00000264772, ENSG00000264920, ENSG00000265257, ENSG00000265313, ENSG00000265818, ENSG00000266013, ENSG00000266086, ENSG00000266673, ENSG00000266904, ENSG00000266929, ENSG00000266969, ENSG00000267001, ENSG00000267002, ENSG00000267261, ENSG00000267278, ENSG00000267321, ENSG00000267322,
ENSG00000267416, ENSG00000267446, ENSG00000267598, ENSG00000267699, ENSG00000267750, ENSG00000267751, ENSG00000267858, ENSG00000268133, ENSG00000268173, ENSG00000268230, ENSG00000268400, ENSG00000268750, ENSG00000268790, ENSG00000268889, ENSG00000269145, ENSG00000269303, ENSG00000269514, ENSG00000269533, ENSG00000269646, ENSG00000269921, ENSG00000269961, ENSG00000270024, ENSG00000270177, ENSG00000270316, ENSG00000270332,
ENSG00000270604, ENSG00000270673, ENSG00000270705, ENSG00000270761, ENSG00000270876, ENSG00000271040, ENSG00000271538, ENSG00000271576, ENSG00000271741, ENSG00000271849, ENSG00000271853, ENSG00000271880, ENSG00000271918, ENSG00000271991, ENSG00000272057, ENSG00000272081, ENSG00000272086, ENSG00000272104, ENSG00000272146, ENSG00000272192, ENSG00000272195, ENSG00000272205, ENSG00000272269, ENSG00000272277, ENSG00000272459,
ENSG00000272476, ENSG00000272523, ENSG00000272524, ENSG00000272525, ENSG00000272662, ENSG00000272663, ENSG00000272721, ENSG00000272734, ENSG00000272741, ENSG00000272752, ENSG00000272762, ENSG00000272772, ENSG00000272822, ENSG00000272869, ENSG00000272888, ENSG00000272931, ENSG00000272980, ENSG00000273004, ENSG00000273062, ENSG00000273106, ENSG00000273217, ENSG00000273249, ENSG00000273331, ENSG00000273345, ENSG00000273571,
ENSG00000273596, ENSG00000273654, ENSG00000273734, ENSG00000274086, ENSG00000274259, ENSG00000274430, ENSG00000275294, ENSG00000275348, ENSG00000275674, ENSG00000276609, ENSG00000276784, ENSG00000277072, ENSG00000277108, ENSG00000277460, ENSG00000277511, ENSG00000277602, ENSG00000277782, ENSG00000278451, ENSG00000278922, ENSG00000278982, ENSG00000279069, ENSG00000279227, ENSG00000279257, ENSG00000279283, ENSG00000279340,
ENSG00000279362, ENSG00000279584, ENSG00000279689, ENSG00000279691, ENSG00000279692, ENSG00000279742, ENSG00000279799, ENSG00000279809, ENSG00000279840, ENSG00000279865, ENSG00000279901, ENSG00000279908, ENSG00000280032, ENSG00000280161, ENSG00000280186, ENSG00000280265, ENSG00000280331, ENSG00000280367, ENSG00000280414, ENSG00000280417, ENSG00000280440, ENSG00000280530, ENSG00000280550, ENSG00000280607, ENSG00000280778,
ENSG00000280987, ENSG00000281311, ENSG00000281873, ENSG00000282682, ENSG00000282840, ENSG00000282988, ENSG00000282996, ENSG00000283143, ENSG00000283189, ENSG00000283208, ENSG00000283224, ENSG00000283263, ENSG00000283352, ENSG00000283515, ENSG00000283549, ENSG00000283563, ENSG00000283580, ENTPD1-AS1, ENTPD3-AS1, ENTPD7, ENTR1, ENY2, EOGT, EP300, EP400,
EP400P1, EPAS1, EPB41L4B, EPB41L5, EPC1, EPC2, EPCIP-AS1, EPDR1, EPG5, EPHX1, EPM2A, EPM2A-DT, EPM2AIP1, EPRS1, EPS15L1, EPS8, EPS8L2, ERAL1, ERAP1, ERBB2, ERBB3, ERC1, ERCC5, ERCC6L2, ERCC6L2-AS1,
ERF, ERG, ERGIC1, ERGIC2, ERH, ERI1, ERI2, ERLEC1, ERMP1, ERP29, ERP44, ERV3-1, ERVK3-1, ESCO2, ESD, ESPL1, ESR2, ESYT1, ESYT2, ETAA1, ETF1, ETFA, ETFB, ETFRF1, ETNK1,
ETNK1-DT, ETS1, ETS2, ETV4, EVA1C, EWSR1, EXO1, EXOC2, EXOC3, EXOC4, EXOC6B, EXOC7, EXOC8, EXOSC10, EXOSC8, EXPH5, EXTL2, EXTL3, EYA3, EZH1, EZH2, EZR, F11R, F12, FAABTP,
FAAP100, FAAP24, FABP3, FABP5P3, FADS1, FADS2, FAF1, FAF2, FAHD1, FAHD2A, FAIM, FALEC, FAM107B, FAM110A, FAM110C, FAM114A2, FAM117B, FAM120A, FAM120AOS, FAM131B-AS2, FAM133B, FAM135A, FAM151B, FAM151B-DT, FAM156A,
FAM161A, FAM162A, FAM168A, FAM174A, FAM174A-DT, FAM174B, FAM174C, FAM187A, FAM193B, FAM199X, FAM204A, FAM216A, FAM217B, FAM219B, FAM21EP, FAM220A, FAM222B, FAM227B, FAM228B, FAM229B, FAM234B, FAM241A, FAM3A, FAM43A, FAM53B,
FAM76B, FAM81A, FAM86EP, FAM88B, FAM8A1, FAM91A1, FAN1, FANCA, FANCB, FANCG, FANCM, FANK1, FAR1, FARS2, FARSA, FARSB, FAS, FASN, FASTK, FASTKD2, FAU, FAUP4, FBF1, FBH1, FBLN1,
FBLN2, FBXL13, FBXL14, FBXL16, FBXL17, FBXL18, FBXL3, FBXL4, FBXL5, FBXL6, FBXL7, FBXO11, FBXO17, FBXO21, FBXO22, FBXO28, FBXO3, FBXO30, FBXO31, FBXO33, FBXO4, FBXO42, FBXO43, FBXO45, FBXO5,
FBXO7, FBXO9, FBXW11, FBXW2, FBXW7, FCHO2, FCSK, FDFT1, FDPS, FDX2, FDXACB1, FDXR, FEM1B, FEN1, FERMT1, FERRY3, FGD5-AS1, FGFR1, FGFR1OP2, FGFRL1, FGGY, FHIP1A, FHIP1A-DT, FHIP1B, FHIP2B,
FHL1P1, FHL2, FICD, FIGN, FIS1, FIZ1, FKBP14, FKBP15, FKBP2, FKBP3, FKBP4, FKBP7, FLCN, FLII, FLYWCH2, FMC1, FMC1-LUC7L2, FMO5, FMR1, FN3KRP, FNBP1, FNBP1L, FNDC3A, FNDC3B, FNIP1,
FNIP2, FOCAD, FOCAD-AS1, FOS, FOSB, FOXC1, FOXK1, FOXK2, FOXL1, FOXL2, FOXL2NB, FOXN3-AS1, FOXO4, FOXP1, FOXP2, FOXRED2, FPGS, FPGT, FPGT-TNNI3K, FRAT1, FRG1, FRG1-DT, FRG1HP, FRS2, FSAF1,
FSCN1, FSCN2, FSD1, FSD1L, FSTL3, FTSJ1, FTSJ3, FUBP1, FUZ, FXN, FXR1, FYCO1, FYN, FYRD1, FYTTD1, FZD1, FZD3, FZD9, G2E3, G3BP1, G3BP2, GAA, GABPB1, GABRE, GADD45B,
GAK, GALK1, GALK2, GALM, GALNT1, GALNT11, GALNT12, GALT, GAN, GAPDH, GAREM1, GART, GAS1, GAS5, GATA2, GATA6, GATA6-AS1, GATAD2A, GATAD2B, GATB, GBA1LP, GCAT, GCC2, GCC2-AS1, GCFC2,
GCH1, GCHFR, GCLM, GCN1, GCNT2, GCOM1, GDAP1, GDAP2, GDF15, GDF9, GDI2, GDPD1, GDPGP1, GEMIN2, GEMIN5, GEMIN8, GET1, GFOD1, GFPT1, GFUS, GGA1, GGA3, GGCT, GGCX, GGN,
GGNBP2, GGPS1, GIGYF2, GIN1, GINM1, GINS1, GINS2, GINS4, GIPC2, GK5, GKAP1, GLB1, GLCCI1, GLCE, GLE1, GLG1, GLI1, GLI3, GLI4, GLRX2, GLRX3, GLS, GLT8D2, GLUL, GLYCTK,
GLYR1, GMDS, GMDS-DT, GMEB1, GMFB, GMNN, GMPPA, GMPPB, GNA12, GNA13, GNAI1, GNAI2, GNAL, GNAS, GNAT2, GNB2, GNB4, GNE, GNG12, GNG12-AS1, GNG5, GNL1, GNL2, GNL3, GNPAT,
GNPDA1, GNRHR2, GOLGA1, GOLGA2, GOLGA4, GOLGB1, GOLIM4, GOLM1, GOLT1B, GON7, GORAB, GORAB-AS1, GORASP1, GOSR2, GOT1, GOT1-DT, GPAM, GPANK1, GPATCH2, GPATCH2L, GPATCH3, GPATCH4, GPBP1L1, GPD2, GPER1,
GPHN, GPHRA, GPHRB, GPI, GPKOW, GPN1, GPN3, GPR146, GPR155, GPR161, GPR176, GPR176-DT, GPR199P, GPRC5A, GPRC5C, GPRC5D-AS1, GPSM2, GPX1, GPX8, GRAMD1A, GRAMD1B, GRAMD1C, GRB10, GRHPR, GRIPAP1,
GRK2, GRK6, GRN, GRPEL1, GRPEL2, GSE1, GSK3A, GSK3B-DT, GSN, GSTCD, GSTK1, GSTM3, GTF2B, GTF2E2, GTF2H1, GTF2H3, GTF2H5, GTF2IP12, GTF3C1, GTF3C6, GTPBP1, GTPBP2, GTPBP3, GTPBP6, GTPBP8,
GTSE1, GTSE1-DT, GUCY1A2, GUK1, GUSBP1, GUSBP11, GVQW3, GYS1, GZF1, H1-10, H1-2, H1-4, H2AC10P, H2AC13, H2AC16, H2AC17, H2AC20, H2AC25, H2AC7, H2AC8, H2AX, H2AZ1, H2AZ2, H2AZ2-DT, H2BC10,
H2BC13, H2BC15, H2BC16P, H2BC17, H2BC18, H2BC21, H2BC26, H2BC5, H2BC8, H3-3A, H3-3B, H3C12, H3C4, H4C8, H6PD, HACD3, HACL1, HACL2, HADH, HAGH, HAGHL, HAPSTR1, HARBI1, HARS1, HARS2,
HASPIN, HAT1, HAUS8, HAX1, HBEGF, HBS1L, HCCS, HCCS-DT, HCFC1, HCFC2, HCG18, HCG25, HCG27, HDAC1, HDAC11, HDAC2, HDAC3, HDAC4, HDAC4-AS1, HDAC5, HDAC7, HDGF, HDHD2, HDHD5, HDLBP,
HEATR5A, HEATR5A-DT, HEATR6, HEBP1, HEBP2, HECTD1, HECTD2, HECTD3, HECTD4, HELB, HELLS, HELQ, HELZ, HENMT1, HERC3, HERPUD2, HES1, HES4, HES6, HESX1, HEXB, HEXD, HEXIM1, HEXIM2, HEY1,
HEY2-AS1, HGSNAT, HHAT, HHEX, HID1, HIF1A, HIF1AN, HIF3A, HIGD2A, HIGD2B, HILPDA, HILPDA-AS1, HINT1, HINT2, HINT3, HIP1, HIPK3, HIRIP3, HIVEP3, HJURP, HK2, HK2-DT, HLCS, HLF, HLTF,
HLTF-AS1, HMG20A, HMGA1, HMGB1, HMGB2, HMGB3, HMGB3P22, HMGCR, HMGCS1, HMGN1, HMGN4, HMGN5, HMGXB4, HMMR, HMOX2, HNRNPA1, HNRNPA2B1, HNRNPC, HNRNPF, HNRNPH1, HNRNPH3, HNRNPK, HNRNPL, HNRNPLL, HNRNPM,
HNRNPR, HNRNPU, HNRNPUL1, HNRNPUL2, HNRNPUL2-BSCL2, HOMER1, HOMER3, HOMEZ, HOOK1, HOOK2, HOXA13, HOXA5, HOXC-AS1, HOXC13, HOXD10, HOXD11, HOXD9, HP1BP3, HPCAL1, HPD, HPDL, HPRT1, HPS3, HPS5, HS6ST1,
HSCB, HSD11B1L, HSD17B10, HSD17B11, HSD17B6, HSD17B8, HSDL1, HSH2D, HSP90AA1, HSP90AB1, HSPA13, HSPA14, HSPA1A, HSPA1B, HSPA1L, HSPA2, HSPA2-AS1, HSPA4L, HSPA5, HSPA5-DT, HSPA6, HSPA8, HSPB1, HSPB7, HSPB8,
HSPD1, HSPE1, HSPE1-MOB4, HSPH1, HTATIP2, HTR7P1, HTRA2, HUS1, HUWE1, HYAL1, HYAL3, HYCC1, HYKK, HYOU1, IAH1, IARS1, IBA57, IBA57-DT, IBTK, ICAM1, ICAM3, ICAM4-AS1, ICAM5, ICMT, ICMT-DT,
ID3, IDH1, IDH1-AS1, IDH3G, IDNK, IER2, IER3, IER5, IFI27L1, IFI35, IFITM3, IFNAR1, IFRD1, IFT122, IFT140, IFT172, IFT25, IFT27, IFT38, IFT52, IFT70B, IFT80, IGBP1, IGF2BP1, IGF2R,
IGFBP6, IGFBP7-AS1, IGHMBP2, IGSF3, IKBIP, IKBKE, IKBKG, IKZF5, IL12RB2, IL17RE, IL1R1, IL23A, IL36R, IL5RA, IL6ST, IL6ST-DT, ILF3, ILF3-DT, ILK, ILKAP, IMMT, IMP3, IMP4, IMPA1, IMPA2,
IMPACT, IMPDH1, IMPDH2, ING2, ING5, INKA1, INKA2, INKA2-AS1, INO80, INO80D, INO80E, INPP4A, INPP5J, INPP5K, INSIG1, INSIG2, INSR, INTS10, INTS12, INTS13, INTS14, INTS15, INTS2, INTS3, INTS4,
INTS5, INTS6, INTS6-AS1, INTS7, IP6K1, IP6K2, IPMK, IPO7, IPO8, IPO9, IPO9-AS1, IQCB1, IQCH-AS1, IQSEC2, IRAG1-AS1, IRAK1, IRAK4, IRF1, IRF2, IRF2-DT, IRF3, IRGQ, IRS2, IRX3, IRX5,
ISCA1, ISCU, ISG15, ISG20L2, ISL2, ISOC1, ISOC2, IST1, ITCH, ITGA1, ITGA2B, ITGA3, ITGA5, ITGB1, ITGB1BP1, ITGB3BP, ITGB5, ITK, ITM2B, ITM2C, ITPA, ITPKB, ITPKC, ITPR1, ITPR1-DT,
ITPR2, ITPRID2, ITPRIPL2, ITSN1, ITSN2, IVD, IVNS1ABP, IZUMO1, JADE1, JAK1, JAK2, JARID2, JARID2-AS1, JAZF1, JDP2, JMJD1C, JMJD6, JMJD7, JMJD7-PLA2G4B, JMY, JOSD2, JPH2, JPX, JSRP1, JTB,
JTB-DT, JUNB, JUND, KANK1, KANK2, KANSL1, KANSL1L, KANSL2, KANSL3, KANTR, KARS1, KAT5, KAT6A, KATNB1, KATNIP, KBTBD6, KBTBD6-DT, KCNAB2, KCNC4-DT, KCNG3, KCNIP2, KCNJ2, KCNJ2-AS1, KCNQ2, KCTD1,
KCTD10, KCTD11, KCTD13, KCTD15, KCTD2, KCTD20, KCTD21-AS1, KCTD3, KCTD9, KDM2A, KDM2B, KDM4A, KDM4C, KDM5A, KDM5C, KDM6A, KDM6B, KDM7A, KDM8, KGD4, KHDC4, KHK, KHNYN, KHSRP, KIAA0040,
KIAA0319L, KIAA0513, KIAA0753, KIAA0825, KIAA1143, KIAA1958, KICS2, KIDINS220, KIF11, KIF13A, KIF15, KIF18A, KIF1B, KIF20A, KIF20B, KIF23, KIF23-AS1, KIF27, KIF2A, KIF2C, KIF4A, KIF5B, KIF9, KIFBP, KIFC1,
KIFC3, KIRREL1, KITLG, KLC2, KLC4, KLF10, KLF14, KLF4, KLF5, KLF6, KLHDC1, KLHDC2, KLHDC4, KLHL12, KLHL13, KLHL17, KLHL18, KLHL2, KLHL20, KLHL21, KLHL24, KLHL27, KLHL29, KLHL36, KLHL7,
KLHL8, KLHL9, KLLN, KLRG1, KMT2C, KMT5A, KPNA3, KPNA4, KPNA5, KPNB1, KPNB1-DT, KRABD3, KRABD5, KRIT1, KRT18, KRT7, KRT8, KRT80, KXD1, KYAT1, KYAT3, L2HGDH, L3MBTL1, LACTB2, LAGE3,
LAMB1, LAMB2, LAMC1, LAMP1, LAMTOR2, LAMTOR4, LAMTOR5, LAMTOR5-AS1, LANCL1, LANCL2, LAP3, LAPTM4B, LARP4, LARS1, LARS2, LASP1, LATS2, LBHD1, LBR, LCA5L, LCMT2, LCOR, LCORL, LDB1, LDB3,
LDHA, LEKR1, LEMD1, LEMD3, LENG1, LENG8, LENG8-AS1, LENG9, LEO1, LERFS, LETM1, LGALS3BP, LGR4, LHPP, LHX1, LHX4, LHX6, LIAT1, LIFR, LIG1, LIG3, LIG4, LIMA1, LIMCH1, LIMS1,
LIN37, LIN54, LIN9, LINC-PINT, LINC00052, LINC00355, LINC00466, LINC00471, LINC00472, LINC00629, LINC00662, LINC00665, LINC00667, LINC00668, LINC00680, LINC00707, LINC00847, LINC00853, LINC00881, LINC00886, LINC00957, LINC01003, LINC01011, LINC01066, LINC01089,
LINC01108, LINC01126, LINC01132, LINC01359, LINC01391, LINC01465, LINC01547, LINC01569, LINC01607, LINC01703, LINC01778, LINC01844, LINC01962, LINC01970, LINC01972, LINC02202, LINC02281, LINC02352, LINC02532, LINC02569, LINC02722, LINC02777, LINC02846, LINC02901, LINC02980,
LINC02987, LINC03011, LINC03014, LINC03015, LINC03065, LINC03143, LINC03146, LINC03235, LIPT2, LIPT2-AS1, LITATS1, LIX1L-AS1, LMAN2, LMBRD1, LMBRD2, LMF2, LMLN, LMNA, LMNB1, LMNB1-DT, LMNB2, LMO4, LMO7, LNPEP, LOC100287808,
LOC100289230, LOC100419318, LOC100422519, LOC100506235, LOC100507053, LOC100652758, LOC101927259, LOC101927495, LOC101927572, LOC101927608, LOC101928053, LOC101928295, LOC101928965, LOC101929408, LOC102723324, LOC105274304, LOC105369167, LOC105369885, LOC105370103, LOC105370532, LOC105370921, LOC105371062, LOC105372705, LOC105377134, LOC107984643,
LOC107984948, LOC122526780, LOC124900202, LOC124900217, LOC124900275, LOC124900339, LOC124900372, LOC124901355, LOC124901405, LOC124901582, LOC124902076, LOC124902108, LOC124902769, LOC124903629, LOC124903667, LOC124903670, LOC124904048, LOC124904154, LOC124904695, LOC124906002, LOC127814295, LOC730098, LOH12CR2, LOX, LOXL3,
LPCAT3, LPCAT4, LPGAT1-AS1, LPIN2, LPIN3, LRATD2, LRBA, LRCH3, LRFN4, LRIG2-DT, LRIG3, LRIG3-DT, LRP10, LRP11, LRP4-AS1, LRP6, LRP8, LRPAP1, LRPPRC, LRRC1, LRRC14, LRRC20, LRRC23, LRRC27, LRRC28,
LRRC32-AS1, LRRC40, LRRC42, LRRC45, LRRC46, LRRC49, LRRC8D, LRRFIP2, LRRIQ3, LRRK1, LRRN2, LRWD1, LSM12, LSM14A, LSM4, LSM5, LSM8, LTA4H, LTBP3, LTBP4, LTO1, LTV1, LUC7L2, LUC7L3, LUCAT1,
LURAP1L, LY6E, LYN, LYPD3, LYPLAL1, LYPLAL1-DT, LYRM1, LYRM2, LYRM4, LYRM7, LYSET, LYSMD1, LYSMD2, LYSMD3, LYSMD4, LYST, LZIC, LZTFL1, LZTS2, LZTS3, M6PR, MAB21L3, MACIR, MACROH2A1, MAD2L1BP,
MADD, MAF1, MAFG, MAGED2, MAGI3, MAGIX, MAGT1, MAK16, MALAT1, MALT1, MALT1-AS1, MAN1B1, MAN1B1-DT, MAN2A1, MAN2A2, MAN2C1, MANEA, MANEA-DT, MAP1LC3B, MAP2K1, MAP2K2, MAP2K3, MAP2K5, MAP2K5-DT, MAP2K6,
MAP3K1, MAP3K10, MAP3K11, MAP3K12, MAP3K14, MAP3K21, MAP3K5, MAP3K7, MAP3K8, MAP3K9, MAP3K9-DT, MAP4, MAP4K4, MAPDA, MAPK1, MAPK1IP1L, MAPK6, MAPK6-DT, MAPK8, MAPK8IP3, MAPK9, MAPK9-DT, MAPKAPK3, MAPKAPK5, MAPKAPK5-AS1,
MARCHF3, MARCHF5, MARCHF6, MARCHF6-DT, MARF1, MARK4, MARS1, MARS2, MARVELD1, MAST4, MASTL, MAT2A, MAT2B, MATCAP1, MATCAP2, MATK, MATR3, MAX, MAZ, MBD1, MBD4, MBD6, MBIP, MBLAC2, MBNL1,
MBNL3, MBP, MBTPS1, MCAM, MCAT, MCC, MCCC2, MCFD2, MCL1, MCM3AP, MCM4, MCM5, MCM7, MCM8-AS1, MCMBP, MCRIP1, MCTP2, MCUR1, MDC1, MDFIC, MDGA1, MDH1, MDH1B, MDH2, MDM2,
MDP1, MEAF6, MEAK7, MECOM, MECP2, MED1, MED11, MED13L, MED14, MED17, MED19, MED20, MED21, MED24, MED25, MED26, MED28, MED28-DT, MED29, MED30, MED31, MED6, MED7, MED8, MEF2A,
MEGF9, MEIG1, MEIS1, MEIS2, MEIS3, MELK, MEMO1P4, MEOX1, MEPCE, MESD, MET, METAP1, METAP1D, METAP2, Metazoa_SRP, METTL13, METTL15, METTL17, METTL21A, METTL22, METTL23, METTL25B, METTL2B, METTL4, METTL6,
METTL8, MFAP3, MFF, MFF-DT, MFSD11, MGA, MGAT1, MGAT2, MGAT4A, MGAT4B, MGLL, MGME1, MGRN1, MGST1, MIA3, MIB1, MICU1, MID1, MID1IP1, MID2, MIDEAS, MIDEAS-AS1, MIEF1, MIEF2, MIER1,
MIF, MIF4GD, MIF4GD-DT, MIIP, MILIP, MINDY2, MINDY2-DT, MINDY3, MIPOL1, MIR1538, MIR181A2HG, MIR191, MIR1915, MIR1915HG, MIR2113HG, MIR219A1, MIR22HG, MIR3124, MIR3153, MIR3188, MIR3189, MIR3199-2, MIR320A, MIR34AHG, MIR3680-2,
MIR3912, MIR3928, MIR3972, MIR4258, MIR4453HG, MIR4458HG, MIR4466, MIR4482, MIR4512, MIR4522, MIR4638, MIR4754, MIR5091, MIR5188, MIR548AL, MIR548AQ, MIR548N, MIR584, MIR6070, MIR6089, MIR6090, MIR615, MIR616, MIR659, MIR6720,
MIR6781, MIR6821, MIR6853, MIR7-3, MIR7-3HG, MIR7111, MIR7155, MIR762HG, MIR924, MIR933, MIR99AHG, MIRLET7I, MIRLET7IHG, MIS12, MIS18A, MIS18BP1, MITF, MIX23, MKLN1, MKLN1-AS, MKRN1, MKRN2, MKRN3, MKS1, MLEC,
MLH1, MLLT10, MLLT6, MLST8, MMACHC, MMADHC, MMD, MMP28, MMRN2, MMS19, MMS22L, MMUT, MN1, MNAT1, MND1, MNMIP1, MNT, MNX1, MOAP1, MOB1B, MOB4, MOCS2, MOCS2-DT, MOCS3, MOGS,
MON1A, MON1B, MORF4L1, MORF4L2, MORN5, MOSPD1, MOSPD2, MOSPD3, MPC1, MPC2, MPDU1, MPDU1-AS1, MPDZ, MPHOSPH9, MPP1, MPP7, MPV17, MPZL1, MPZL2, MR1, MRAS, MRFAP1, MRFAP1L2, MRM1, MRM2,
MRNIP, MRNIP-DT, MROH1, MRPL1, MRPL10, MRPL12, MRPL15, MRPL16, MRPL17, MRPL18, MRPL19, MRPL2, MRPL20-AS1, MRPL21, MRPL27, MRPL3, MRPL32, MRPL33, MRPL34, MRPL35, MRPL36, MRPL37, MRPL44, MRPL47, MRPL49,
MRPL50, MRPL51, MRPL52, MRPL57, MRPL58, MRPS12, MRPS14, MRPS16, MRPS17, MRPS18A, MRPS18B, MRPS18C, MRPS21, MRPS22, MRPS27, MRPS28, MRPS30, MRPS30-DT, MRPS31P5, MRPS34, MRPS35, MRPS7, MRPS9-AS2, MRS2, MRTFB,
MSANTD2, MSANTD2-AS1, MSANTD3, MSH2, MSH3, MSL2, MSL3, MSL3P1, MSLN, MSMO1, MST1R, MSTO1, MSX1, MT1X, MT2A, MTA3, MTAP, MTCH2, MTCP1, MTERF2, MTERF3, MTF2, MTFR1, MTHFD1, MTHFD2,
MTHFD2L, MTIF3, MTLN, MTMR1, MTMR10, MTMR2, MTMR4, MTMR9, MTMR9LP, MTO1, MTPAP, MTR, MTRES1, MTREX, MTRF1, MTRFR, MTTP, MTUS1, MTUS1-DT, MTX1, MTX3, MUS81, MVD, MVK, MXD3,
MXI1, MXRA7, MYADM, MYBL1, MYCBP2, MYD88, MYG1, MYH10, MYL11, MYL12-AS1, MYL12B, MYL6, MYL6B-AS1, MYNN, MYO1B, MYO1B-AS1, MYO6, MYO9A, MYO9B, MYOF, MYPOP, MYSM1, MYZAP, MZT1, MZT2A,
MZT2B, N4BP2L2, NAA15, NAA16, NAA30, NAA35, NAA40, NAA50, NAA80, NAALADL2, NAB1, NABP1, NACA4P, NACC2, NADK, NAE1, NAGA, NAGK, NAGLU, NAIF1, NAMPT, NAMPT-AS1, NANP, NANS, NAP1L4,
NAPA, NAPG, NAPRT, NARS1, NARS2, NASP, NAV1, NAXE, NBAS, NBDY, NBEAL2, NBN, NBPF1, NBPF19, NBPF25P, NBR1, NCAPD2, NCAPD3, NCAPH, NCAPH2, NCBP1, NCDN, NCK1, NCK1-DT, NCKAP1,
NCKAP5L, NCOA1, NCOA3, NCOA4, NCOA6, NCOA7, NCOR1, NCOR2, NDC80, NDE1, NDEL1, NDFIP2, NDFIP2-AS1, NDRG1, NDUFA12, NDUFA3, NDUFA5, NDUFA6, NDUFA6-DT, NDUFA7, NDUFA9, NDUFAB1, NDUFAF1, NDUFAF3, NDUFAF6,
NDUFB11, NDUFB2, NDUFB5, NDUFB8, NDUFB9, NDUFS3, NDUFS6, NDUFV2, NDUFV2-AS1, NDUFV3, NECAP1, NECTIN2, NEDD4L, NEGR1, NEK11, NEK4, NEK7, NEK9, NELFA, NELFB, NELFCD, NENF, NEPRO-AS1, NES, NET1,
NETO2, NEU1, NEU3, NEURL2, NEURL4, NF2, NFAT5, NFATC1, NFATC2, NFATC2IP, NFE2, NFE2L1, NFE2L1-DT, NFIA, NFIB, NFIB-AS1, NFIL3, NFIX, NFKB1, NFKB2, NFKBIA, NFKBID, NFRKB, NFXL1, NFYC,
NGLY1, NGRN, NHEJ1, NHLRC2, NHLRC4, NIBAN3, NICN1, NICOL1, NIFK, NIPA1, NIPA2, NIPBL, NIPSNAP2, NIT1, NKAIN1, NKIRAS1, NKIRAS2, NKPD1, NKTR, NLGN2, NLK, NLRX1, NMD3, NME3, NME6,
NMI, NMNAT1, NMRAL1, NMRK1, NMT1, NMT2, NNT, NOC3L, NOCT, NOD1, NOL11, NOL12, NOL3, NOL7, NOP10, NOP16, NOP2, NOP56, NOPCHAP1, NORAD, NOS1AP, NOSIP, NOTUM, NOXA1, NPAT,
NPC1, NPEPPS, NPEPPSP1, NPHP3, NPHP3-ACAD11, NPIPB2, NPM1, NPM3, NPR1, NPRL2, NPRL3, NPTN, NQO2, NR1H3, NR2C2, NR2F2, NR3C1, NR3C2, NR4A1, NRARP, NRAV, NRBP1, NRBP2, NREP, NRIP1,
NRM, NRN1, NRP1, NRP2, NRSN2, NRTN, NSD3, NSMCE1, NSMCE1-DT, NSMCE2, NSMCE4A, NSRP1, NSUN2, NSUN4, NT5C, NT5C3A, NT5DC1, NT5M, NTAQ1, NTN4, NTPCR, NUAK2, NUB1, NUCB2, NUCLEOLIN,
NUDC, NUDCD1, NUDCD2, NUDCD3, NUDT1, NUDT12, NUDT13, NUDT19, NUDT21, NUDT22, NUDT5, NUF2, NUFIP2, NUMA1, NUP133, NUP153, NUP155, NUP160, NUP205, NUP214, NUP42, NUP50, NUP50-DT, NUP54, NUP58,
NUP85, NUP88, NUP93, NUP93-DT, NUPR1, NUS1, NUSAP1, NUTF2, NUTM1, NVL, NXF1, NXNL2, NXT1, NXT2, NYAP1, OARD1, OASL, OAZ1, OAZ2, OBI1, OBSL1, OCIAD1, ODAD1, ODAD2, ODF2L,
ODR4, OFD1, OGDH, OGFOD1, OGFRL1, OIP5, OLA1, OLFM2, OLMALINC, ONECUT2, OPA1, OPA3, OPLAH, OPN3, OPTN, ORC3, ORC5, ORC6, ORMDL1, ORMDL2, OS9, OSBP2, OSBPL10, OSBPL1A, OSBPL3,
OSBPL5, OSBPL9, OSCAR, OSER1, OSER1-DT, OSGEP, OSGEPL1, OSGIN1, OSGIN2, OSMR, OSTC, OSTF1, OTOP2, OTUD1, OTUD6B, OTUD6B-AS1, OTUD7B, OTULIN, OTULIN-DT, OXA1L, OXA1L-DT, OXR1, OXSM, OXSR1, P2RX6,
P2RY6, P3H1, P4HA1, P4HA2, P4HB, PA2G4, PAAF1, PABIR2, PABIR3, PABPC1, PABPN1, PACC1, PACSIN3, PAF1, PAFAH1B1, PAFAH1B3, PAGE1, PAIP1, PAIP2, PAK1, PALLD, PALMD, PALS1, PALS2, PAN2,
PANK1, PANK1-AS1, PANK2, PANK3, PANK4, PAPOLG, PAPSS1, PAQR4, PARAIL, PARD3B, PARG, PARGP1, PARK7, PARL, PARN, PARP1, PARP4, PARP6, PARP9, PART1, PARVB, PASK, PATJ, PATL1, PATL1-DT,
PATZ1, PAWR, PAX6, PAX8-AS1, PAXBP1, PAXBP1-AS1, PBLD, PBRM1, PBX1, PBX2, PBX3, PC, PCBD1, PCBD2, PCBP2, PCBP4, PCDH1, PCED1B, PCF11, PCGF2, PCGF3-AS1, PCGF5, PCID2, PCIF1, PCK2,
PCLAF, PCMTD1, PCNA, PCNP, PCNX4-DT, PCOLCE, PCOLCE-AS1, PCOLCE2, PCSK7, PCSK9, PCTP, PDCD10, PDCD11, PDCD2, PDCD4, PDCD6, PDE3A, PDE3B, PDE4A, PDE4D, PDE7A, PDE7B, PDGFB, PDHA1, PDHB,
PDIA4, PDIA5, PDIA6, PDIK1L, PDK1, PDK3, PDK4, PDLIM7, PDPK1, PDS5B, PDSS1, PDSS2, PDZD11, PDZD7, PDZD8, PEA15, PEAK1, PEBP1, PECR, PEF1, PELO, PELO-AS1, PER1, PET100, PEX1,
PEX11B, PEX12, PEX13, PEX14, PEX19, PEX26, PFAS, PFDN1, PFDN5, PFKFB2, PFKFB3, PFKL, PFKM, PFKP, PFN1, PFN2, PGAM1, PGAP3, PGAP4, PGBD2, PGBD4, PGF, PGM1, PGM2, PGM2L1
